# ARID1B (AT-rich interaction domain 1B)

Organism: Homo sapiens
Source: TransmiR v3, ChIP-seq

Level 1: binding at a predicted promoter (290):
hsa-mir-7845, hsa-mir-3605, hsa-mir-211, hsa-mir-3661, hsa-mir-502, hsa-mir-3674, hsa-mir-4761, hsa-mir-4729, hsa-mir-7849, hsa-mir-4284, hsa-mir-1244-1, hsa-mir-4505, hsa-mir-12128, hsa-mir-1302-2, hsa-mir-6782, hsa-mir-6770-2, hsa-mir-4753, hsa-mir-1200, hsa-mir-6874, hsa-mir-302c, hsa-mir-12122, hsa-mir-6513, hsa-mir-3679, hsa-mir-6870, hsa-mir-33a,
hsa-mir-23a, hsa-mir-302d, hsa-mir-3926-1, hsa-mir-1915, hsa-mir-4517, hsa-mir-6795, hsa-mir-129-2, hsa-mir-199a-1, hsa-mir-4257, hsa-mir-7-2, hsa-mir-4496, hsa-mir-6724-3, hsa-mir-4420, hsa-mir-7108, hsa-mir-6832, hsa-mir-4322, hsa-mir-302b, hsa-mir-188, hsa-mir-423, hsa-mir-4298, hsa-mir-3678, hsa-mir-4258, hsa-mir-6825, hsa-mir-6077, hsa-mir-6843,
hsa-mir-6771, hsa-mir-6883, hsa-mir-1843, hsa-mir-1913, hsa-mir-3188, hsa-mir-1225, hsa-mir-302a, hsa-mir-4469, hsa-mir-6730, hsa-mir-557, hsa-mir-4444-1, hsa-mir-1976, hsa-mir-6754, hsa-mir-548o, hsa-mir-2355, hsa-mir-1256, hsa-mir-10396a, hsa-mir-4678, hsa-mir-92b, hsa-mir-7844, hsa-mir-6789, hsa-mir-3913-2, hsa-mir-5188, hsa-mir-3917, hsa-mir-6742,
hsa-mir-4750, hsa-mir-4772, hsa-mir-4434, hsa-mir-593, hsa-mir-598, hsa-mir-632, hsa-mir-153-1, hsa-mir-5010, hsa-mir-6529, hsa-mir-6776, hsa-mir-4700, hsa-mir-3132, hsa-mir-6740, hsa-mir-99b, hsa-mir-9898, hsa-mir-4632, hsa-mir-1302-3, hsa-mir-7705, hsa-mir-607, hsa-mir-26b, hsa-mir-4746, hsa-mir-4681, hsa-mir-548aa-2, hsa-mir-625, hsa-mir-6861,
hsa-mir-3180-5, hsa-mir-500b, hsa-mir-6790, hsa-mir-6131, hsa-mir-6821, hsa-mir-7159, hsa-mir-6885, hsa-mir-3198-2, hsa-mir-10525, hsa-mir-1179, hsa-mir-639, hsa-mir-4530, hsa-mir-3688-2, hsa-mir-3143, hsa-mir-204, hsa-mir-5684, hsa-mir-3200, hsa-mir-6859-2, hsa-mir-378d-2, hsa-mir-4470, hsa-mir-6785, hsa-mir-4515, hsa-mir-4441, hsa-mir-7846, hsa-mir-1538,
hsa-mir-7111, hsa-mir-11401, hsa-mir-12119, hsa-mir-3194, hsa-mir-1208, hsa-mir-6724-1, hsa-mir-3654, hsa-mir-670, hsa-mir-3160-1, hsa-mir-1227, hsa-mir-629, hsa-mir-4659b, hsa-mir-4256, hsa-mir-185, hsa-mir-3150a, hsa-mir-3651, hsa-mir-5087, hsa-let-7e, hsa-mir-6894, hsa-mir-10397, hsa-mir-7112, hsa-mir-548e, hsa-mir-1304, hsa-mir-4653, hsa-mir-6073,
hsa-mir-558, hsa-mir-500a, hsa-mir-339, hsa-mir-4668, hsa-mir-1302-10, hsa-mir-1226, hsa-mir-4712, hsa-mir-6880, hsa-mir-1296, hsa-mir-4640, hsa-mir-6895, hsa-mir-6746, hsa-mir-24-2, hsa-mir-6764, hsa-mir-613, hsa-mir-5004, hsa-mir-1322, hsa-mir-6734, hsa-mir-1288, hsa-mir-4781, hsa-mir-6129, hsa-mir-6850, hsa-mir-8057, hsa-mir-6753, hsa-mir-4680,
hsa-mir-661, hsa-mir-4489, hsa-mir-12136, hsa-mir-3064, hsa-mir-6859-4, hsa-mir-561, hsa-mir-5690, hsa-mir-27a, hsa-mir-4276, hsa-mir-12117, hsa-mir-1237, hsa-mir-548ac, hsa-mir-4289, hsa-mir-1301, hsa-mir-550a-1, hsa-mir-337, hsa-mir-4669, hsa-mir-12135, hsa-mir-6125, hsa-mir-4645, hsa-mir-4442, hsa-mir-5582, hsa-mir-3180-2, hsa-mir-1292, hsa-mir-5693,
hsa-mir-4754, hsa-mir-3658, hsa-mir-5093, hsa-mir-3184, hsa-mir-12115, hsa-mir-1260b, hsa-mir-3664, hsa-mir-4710, hsa-mir-4484, hsa-mir-129-1, hsa-mir-6784, hsa-mir-34a, hsa-mir-3168, hsa-mir-10394, hsa-mir-7847, hsa-mir-4479, hsa-mir-548at, hsa-mir-6772, hsa-mir-5698, hsa-mir-1282, hsa-mir-362, hsa-mir-4280, hsa-mir-1258, hsa-mir-4429, hsa-mir-4677,
hsa-mir-6813, hsa-mir-4732, hsa-mir-6853, hsa-mir-665, hsa-mir-8089, hsa-mir-564, hsa-mir-4686, hsa-mir-10401, hsa-mir-4728, hsa-mir-3153, hsa-mir-6132, hsa-mir-10522, hsa-mir-6780a, hsa-mir-3648-2, hsa-mir-2110, hsa-mir-6756, hsa-mir-4660, hsa-mir-5584, hsa-mir-144, hsa-mir-451a, hsa-mir-548aq, hsa-mir-3913-1, hsa-mir-6759, hsa-mir-548s, hsa-mir-501,
hsa-mir-4440, hsa-mir-6835, hsa-mir-6738, hsa-mir-4252, hsa-mir-4672, hsa-mir-12131, hsa-mir-4802, hsa-mir-2467, hsa-mir-6799, hsa-mir-5703, hsa-mir-1302-9, hsa-mir-12132, hsa-mir-22, hsa-mir-4665, hsa-mir-7976, hsa-mir-367, hsa-mir-3648-1, hsa-mir-660, hsa-mir-5047, hsa-mir-626, hsa-mir-3155a, hsa-mir-548z, hsa-mir-649, hsa-mir-125a, hsa-mir-6716,
hsa-mir-548t, hsa-mir-4522, hsa-mir-4784, hsa-mir-6786, hsa-mir-190a, hsa-mir-6847, hsa-mir-21, hsa-mir-922, hsa-mir-6511a-2, hsa-mir-6838, hsa-mir-760, hsa-mir-5194, hsa-mir-12118, hsa-mir-1265, hsa-mir-532

Level 2: binding at a promoter supported by high-throughput data (252):
hsa-let-7a-1, hsa-let-7d, hsa-let-7f-1, hsa-let-7g, hsa-let-7i, hsa-mir-101-1, hsa-mir-103a-1, hsa-mir-103a-2, hsa-mir-106b, hsa-mir-107, hsa-mir-1183, hsa-mir-1229, hsa-mir-1236, hsa-mir-1238, hsa-mir-1248, hsa-mir-1254-1, hsa-mir-1255b-2, hsa-mir-126, hsa-mir-1270, hsa-mir-1273c, hsa-mir-1273d, hsa-mir-1276, hsa-mir-1278, hsa-mir-1281, hsa-mir-1285-1,
hsa-mir-1289-1, hsa-mir-1290, hsa-mir-1291, hsa-mir-1294, hsa-mir-1302-5, hsa-mir-1303, hsa-mir-1305, hsa-mir-1306, hsa-mir-130a, hsa-mir-130b, hsa-mir-1343, hsa-mir-140, hsa-mir-151a, hsa-mir-17, hsa-mir-1825, hsa-mir-186, hsa-mir-18a, hsa-mir-1908, hsa-mir-1909, hsa-mir-191, hsa-mir-194-1, hsa-mir-198, hsa-mir-19a, hsa-mir-19b-1, hsa-mir-205,
hsa-mir-20a, hsa-mir-2116, hsa-mir-215, hsa-mir-25, hsa-mir-26a-2, hsa-mir-28, hsa-mir-2861, hsa-mir-2909, hsa-mir-301b, hsa-mir-30b, hsa-mir-30c-1, hsa-mir-30d, hsa-mir-30e, hsa-mir-3115, hsa-mir-3116-1, hsa-mir-3117, hsa-mir-3121, hsa-mir-3122, hsa-mir-3128, hsa-mir-3137, hsa-mir-3138, hsa-mir-3139, hsa-mir-3140, hsa-mir-3162, hsa-mir-3173,
hsa-mir-3176, hsa-mir-3177, hsa-mir-3193, hsa-mir-3198-1, hsa-mir-32, hsa-mir-3202-1, hsa-mir-320a, hsa-mir-320b-2, hsa-mir-326, hsa-mir-33b, hsa-mir-3607, hsa-mir-3609, hsa-mir-361, hsa-mir-3610, hsa-mir-3618, hsa-mir-3620, hsa-mir-3655, hsa-mir-3662, hsa-mir-3671, hsa-mir-3677, hsa-mir-3684, hsa-mir-3686, hsa-mir-3691, hsa-mir-378j, hsa-mir-3912,
hsa-mir-3940, hsa-mir-3941, hsa-mir-3942, hsa-mir-3945, hsa-mir-3960, hsa-mir-425, hsa-mir-4263, hsa-mir-4292, hsa-mir-4295, hsa-mir-4422, hsa-mir-4424, hsa-mir-4435-1, hsa-mir-4435-2, hsa-mir-4448, hsa-mir-4449, hsa-mir-4453, hsa-mir-4458, hsa-mir-4503, hsa-mir-4504, hsa-mir-4523, hsa-mir-4642, hsa-mir-4646, hsa-mir-4647, hsa-mir-4657, hsa-mir-4658,
hsa-mir-4659a, hsa-mir-4664, hsa-mir-4676, hsa-mir-4695, hsa-mir-4707, hsa-mir-4724, hsa-mir-4727, hsa-mir-4730, hsa-mir-4733, hsa-mir-4738, hsa-mir-4741, hsa-mir-4745, hsa-mir-4748, hsa-mir-4749, hsa-mir-4751, hsa-mir-4755, hsa-mir-4762, hsa-mir-4769, hsa-mir-4771-2, hsa-mir-4779, hsa-mir-4786, hsa-mir-4793, hsa-mir-4795, hsa-mir-4797, hsa-mir-4799,
hsa-mir-4804, hsa-mir-484, hsa-mir-486-1, hsa-mir-4999, hsa-mir-5000, hsa-mir-5001, hsa-mir-5009, hsa-mir-5088, hsa-mir-5089, hsa-mir-5091, hsa-mir-5094, hsa-mir-5096, hsa-mir-544b, hsa-mir-548a-3, hsa-mir-548aw, hsa-mir-548c, hsa-mir-548d-1, hsa-mir-548k, hsa-mir-548o-2, hsa-mir-550a-2, hsa-mir-550a-3, hsa-mir-553, hsa-mir-555, hsa-mir-5587, hsa-mir-559,
hsa-mir-5692b, hsa-mir-5702, hsa-mir-576, hsa-mir-579, hsa-mir-586, hsa-mir-589, hsa-mir-590, hsa-mir-591, hsa-mir-597, hsa-mir-611, hsa-mir-623, hsa-mir-624, hsa-mir-630, hsa-mir-636, hsa-mir-637, hsa-mir-638, hsa-mir-640, hsa-mir-641, hsa-mir-643, hsa-mir-648, hsa-mir-6501, hsa-mir-6504, hsa-mir-6506, hsa-mir-6511b-1, hsa-mir-6516,
hsa-mir-6728, hsa-mir-6735, hsa-mir-6741, hsa-mir-6745, hsa-mir-6748, hsa-mir-6751, hsa-mir-6755, hsa-mir-6758, hsa-mir-6766, hsa-mir-6769a, hsa-mir-6777, hsa-mir-6793, hsa-mir-6797, hsa-mir-6802, hsa-mir-6803, hsa-mir-6804, hsa-mir-6807, hsa-mir-6816, hsa-mir-6818, hsa-mir-6827, hsa-mir-6831, hsa-mir-6840, hsa-mir-6856, hsa-mir-6859-1, hsa-mir-6859-3,
hsa-mir-6866, hsa-mir-6871, hsa-mir-6875, hsa-mir-6877, hsa-mir-6879, hsa-mir-6882, hsa-mir-6892, hsa-mir-6893, hsa-mir-7-1, hsa-mir-7106, hsa-mir-7161, hsa-mir-744, hsa-mir-761, hsa-mir-762, hsa-mir-7706, hsa-mir-7854, hsa-mir-7974, hsa-mir-8055, hsa-mir-8072, hsa-mir-8073, hsa-mir-8075, hsa-mir-8086, hsa-mir-877, hsa-mir-92a-1, hsa-mir-93,
hsa-mir-940, hsa-mir-943
